cellular response to erythromycin
Gallus gallus, Gene Ontology annotations

Any process that results in a change in state or activity of a cell (in terms of movement, secretion, enzyme production, gene expression, etc.) as a result of an erythromycin stimulus.

Identifier: GO:0072743
Parent terms: is a response to erythromycin; is a cellular response to oxygen-containing compound
Aspect: biological process
Evidence codes: IDA direct assay

Genes annotated directly (1):
- TAS2R7 (taste receptor, type 2, member 7): involved in, IDA PMID:25180257
